Organism: Drosophila melanogaster
Source: Alliance of Genome Resources curated wild-type expression

Genes expressed here (7):
- nmd (no mitochondrial derivative): (embryonic stage 11, RNA in situ); (embryonic stage 12, RNA in situ)
- hth (homothorax): (embryonic stage, RNA in situ) PMID:9346235; (embryonic stage, in situ reporter) PMID:9346235
- Ten-a (Tenascin accessory): (embryonic stage 14, immunohistochemistry) PMID:12175511
- gbb (glass bottom boat): (embryonic stage 15, RNA in situ) PMID:12873382; (embryonic stage 17, RNA in situ) PMID:12873382; 4 more
- dpp (decapentaplegic): (embryonic stage 14, in situ reporter) PMID:7821226; (embryonic stage 11, RNA in situ) PMID:8167377; 2 more
- Sps1 (Selenophosphate synthetase 1): (embryonic stage 15, RNA in situ) PMID:9398525; (embryonic stage 16, RNA in situ) PMID:9398525; 2 more
- Pdp1 (PAR-domain protein 1): (embryonic stage 15, immunohistochemistry) PMID:10926776; (embryonic stage 14, RNA in situ) PMID:10926776; 2 more

Structure: gastric caecum primordium
Primordium of the gastric caecum of the larva. There are four of these per midgut. They first become apparent as evaginations at the anterior end of the fused midgut primordium during stage 16.
Identifier: FBbt:00017027
Synonyms: embryonic gastric caecum
Parent terms: is a embryonic/larval midgut primordium; is a anterior endoderm derivative; part of fused midgut primordium
